# nuclear-transcribed mRNA catabolic process, exonucleolytic, 3'-5' (GO:0034427)

Organism: Danio rerio
Source: FishEnrichr library GO Biological Process 2018
Set type: genes annotated to a Gene Ontology biological process

Genes (9):
exosc4, exosc7, exosc6, exosc2, skic2, exosc9, exosc8, exosc3, exosc5
